# epidermolysis bullosa simplex

Organism: Drosophila melanogaster
Source: Alliance of Genome Resources disease annotations
Evidence codes: IEA electronic annotation

An epidermolysis bullosa that is characterized by recurrent blistering at the level of the epidermis secondary to minor trauma, which can cause limited wounds, dehydration, electrolyte abnormalities, severe infection, among other issues, and has material basis in mutation in the KRT5, KRT14, or PLEC genes, which encode keratin and plectin proteins that provide resilience in skin.

Associated genes (2):
- shot (short stop): implicated via orthology, IEA based on DST (Hsa)
- Tsp74F (Tetraspanin 74F): implicated via orthology, IEA based on CD151 (Hsa)

Identifier: DOID:4644
Synonyms: Epidermolysis Bullosa Simplex, Cockayne Touraine Type
Parent terms: is a epidermolysis bullosa
